purine ribonucleoside binding (GO:0032550)
Drosophila melanogaster, FlyEnrichr library GO Molecular Function 2018

Set type: genes annotated to a Gene Ontology molecular function

Genes (55):
128up, alphaTub67C, alphaTub84B, alphaTub84D, alphaTub85E, Arf1, Arf4, Arf6, Arl1, Arl2, Arl4, Arl5, Arl6, Arl8, atl, awd, betaTub56D, betaTub60D, betaTub65B, betaTub85D, betaTub97EF, Cdc42, CG17819, CG42541, CG7728,
CG7794, chb, dnd, eRF3, Galphao, gammaTub23C, gammaTub37C, kappaB-Ras, Miro, Mtl, Ns1, Ns3, pnut, Pu, Rab26, Rac1, Rac2, Ran, RecQ5, Rgk1, Rgk2, Rgk3, Rho1, RhoBTB, RhoL,
RhoU, Sar1, Septin1, Tsr1, Ttd14
